# abnormal Cajal-Retzius cell morphology

Organism: Mus musculus
Source: Mouse Genome Informatics, Mammalian Phenotype annotations of single-gene genotypes

any structural anomaly of the distinct population of large, bipolar cells, distributed in a continuous band along the marginal zone of the cortex extending to the molecular layer of the dentate gyrus

Genes whose perturbation gives this phenotype (4):
- Adgrg1 (adhesion G protein-coupled receptor G1): Adgrg1<tm1Lex>/Adgrg1<tm1Lex> PMID:18509043
- Fkrp (fukutin related protein): Fkrp<tm1Scbr>/? PMID:26306834
- Lamc1 (laminin, gamma 1): Lamc1<tm1Umr>/Lamc1<tm1Umr> PMID:12122064
- Pomgnt1 (protein O-linked mannose beta 1,2-N-acetylglucosaminyltransferase): Pomgnt1<tm1.1Cfg>/Pomgnt1<tm1.1Cfg> PMID:26306834

Further genes annotated to more specific terms (6):
- Dmrta2 (doublesex and mab-3 related transcription factor like family A2)
- Psen1 (presenilin 1)
- Prx (periaxin)
- Trp73 (transformation related protein 73)
- Neurog2 (neurogenin 2)
- Kit (Kit proto-oncogene receptor tyrosine kinase)

Identifier: MP:0008030
Parent terms: is a abnormal cortical marginal zone morphology; is a abnormal neuron morphology
Child terms with annotated genes: decreased Cajal-Retzius cell number (6)
